Pathway: adenosine monophosphate-activated protein kinase (AMPK) signaling pathway
Species: Mus musculus
Database: Rat Genome Database Pathway Ontology annotations
Description: AMPK senses changes in cellular energy as an ATP/AMP ratio. AMP binding allosterically activates AMPK; subsequent phosphorylation events lead to repression of energy consuming pathways. One target of AMPK is the mTOR signaling pathway. AMPK activates the inhibitory Tsc2 while inhibiting the mTorc1 complex.
Identifier: PW:0000542
Parent terms: is a signaling pathway involving second messengers; part of energy homeostasis pathway
Evidence codes: ISO sequence orthology; TAS traceable author statement

Genes annotated directly (23):
- Prkag1 (protein kinase, AMP-activated, gamma 1 non-catalytic subunit): ISO PMID:12829246; ISO PMID:15509864
- Prkag3 (protein kinase, AMP-activated, gamma 3 non-catalytic subunit): ISO PMID:12829246; ISO PMID:15509864
- Ppp1cb (protein phosphatase 1 catalytic subunit beta): ISO PMID:21782450
- Cab39 (calcium binding protein 39): TAS PMID:15509864
- Calm2 (calmodulin 2): ISO PMID:16054095
- Prkaa1 (protein kinase, AMP-activated, alpha 1 catalytic subunit): ISO PMID:12829246; ISO PMID:15509864
- Ppm1f (protein phosphatase 1F (PP2C domain containing)): ISO PMID:20801214
- Ppm1e (protein phosphatase 1E (PP2C domain containing)): ISO PMID:20801214
- Prkag2 (protein kinase, AMP-activated, gamma 2 non-catalytic subunit): ISO PMID:12829246; ISO PMID:15509864
- Prkab2 (protein kinase, AMP-activated, beta 2 non-catalytic subunit): ISO PMID:12829246; ISO PMID:15509864
- Calm1 (calmodulin 1): ISO PMID:16054095
- Cpt1a (carnitine palmitoyltransferase 1a, liver): ISO PMID:30868489
- Ppp1ca (protein phosphatase 1 catalytic subunit alpha): ISO PMID:21782450
- Prkab1 (protein kinase, AMP-activated, beta 1 non-catalytic subunit): ISO PMID:12829246; ISO PMID:15509864
- Camkk1 (calcium/calmodulin-dependent protein kinase kinase 1, alpha): ISO PMID:16054095
- Strada (STE20-related kinase adaptor alpha): TAS PMID:15509864
- Ppp1r3d (protein phosphatase 1, regulatory subunit 3D): ISO PMID:21782450
- Ppp2ca (protein phosphatase 2 (formerly 2A), catalytic subunit, alpha isoform): ISO PMID:21782450
- Calm3 (calmodulin 3): ISO PMID:16054095
- Tsc1 (TSC complex subunit 1): ISO PMID:31787541
- Prkaa2 (protein kinase, AMP-activated, alpha 2 catalytic subunit): ISO PMID:12829246; ISO PMID:15509864
- Camkk2 (calcium/calmodulin-dependent protein kinase kinase 2, beta): ISO PMID:16054095
- Stk11 (serine/threonine kinase 11): TAS PMID:15509864
